# PC(o-22:2(13Z,16Z)/22:3(10Z,13Z,16Z))

Organism: Homo sapiens
Source: Harmonizome dataset HMDB Metabolites of Enzymes
Set type: metabolite
Association: protein-metabolite associations by manual literature curation
Measurement: association by literature curation

Genes (44):
- ATP9A (ATPase phospholipid transporting 9A)
- PLA2G2E (phospholipase A2 group IIE)
- SGMS1 (sphingomyelin synthase 1)
- PLD4 (phospholipase D family member 4)
- PLA2G1B (phospholipase A2 group IB)
- PLA2G2D (phospholipase A2 group IID)
- PLTP (phospholipid transfer protein)
- ATP8B3 (ATPase phospholipid transporting 8B3)
- LPCAT2 (lysophosphatidylcholine acyltransferase 2)
- PLSCR2 (phospholipid scramblase 2)
- ATP10A (ATPase phospholipid transporting 10A (putative))
- PLSCR3 (phospholipid scramblase 3)
- ATP8B4 (ATPase phospholipid transporting 8B4 (putative))
- PLD3 (phospholipase D family member 3)
- PLSCR1 (phospholipid scramblase 1)
- LCAT (lecithin-cholesterol acyltransferase)
- LRAT (lecithin retinol acyltransferase)
- ATP8B2 (ATPase phospholipid transporting 8B2)
- ATP8A2 (ATPase phospholipid transporting 8A2)
- PLSCR4 (phospholipid scramblase 4)
- ATP10D (ATPase phospholipid transporting 10D (putative))
- ATP10B (ATPase phospholipid transporting 10B (putative))
- LPCAT1 (lysophosphatidylcholine acyltransferase 1)
- SGMS2 (sphingomyelin synthase 2)
- PLA2G2F (phospholipase A2 group IIF)
- PLA2G4A (phospholipase A2 group IVA)
- PLA2G3 (phospholipase A2 group III)
- ATP8B1 (ATPase phospholipid transporting 8B1)
- PLA2G5 (phospholipase A2 group V)
- ATP11A (ATPase phospholipid transporting 11A)
- PLA2G2A (phospholipase A2 group IIA)
- PLD2 (phospholipase D2)
- PLA2G12A (phospholipase A2 group XIIA)
- PLA2G10 (phospholipase A2 group X)
- PLA2G2C (phospholipase A2 group IIC)
- LPCAT3 (lysophosphatidylcholine acyltransferase 3)
- ATP11B (ATPase phospholipid transporting 11B (putative))
- ATP8A1 (ATPase phospholipid transporting 8A1)
- ATP11C (ATPase phospholipid transporting 11C (ATP11C blood group))
- CEPT1 (choline/ethanolamine phosphotransferase 1)
- CHPT1 (choline phosphotransferase 1)
- PCTP (phosphatidylcholine transfer protein)
- PLSCR5 (phospholipid scramblase family member 5)
- PLD1 (phospholipase D1)

Link: http://www.hmdb.ca/metabolites/HMDB13456
